Gene set: culture condition:cd4+ cell
Species: Homo sapiens
Database: Harmonizome dataset TISSUES Experimental Tissue Protein Expression Evidence Scores
Description: CD4, cluster of differentiation 4, is a glycoprotein found on the surface of immune cells such as T helper cells, monocytes, macrophages, and dendritic cells. In humans CD4+ T helper cells are white blood cells that are an essential part of the human immune system. (BRENDA Tissue and Enzyme Source Ontology, BTO_0005453)
Set type: tissue
Association: protein-tissue associations by integrating evidence from experimental studies
Measurement: association by data aggregation

Genes (84):
- FLNA (filamin A)
- NRIP1 (nuclear receptor interacting protein 1)
- MYH10 (myosin heavy chain 10)
- AHNAK (AHNAK nucleoprotein)
- RNF213 (ring finger protein 213)
- MYH9 (myosin heavy chain 9)
- NHERF4 (NHERF family PDZ scaffold protein 4)
- DDI1 (DDI proteasomal shuttling factor 1)
- TLN1 (talin 1)
- MACF1 (microtubule actin crosslinking factor 1)
- NUMA1 (nuclear mitotic apparatus protein 1)
- PRPF8 (pre-mRNA processing factor 8)
- EXOC5 (exocyst complex component 5)
- UBR4 (ubiquitin protein ligase E3 component n-recognin 4)
- ATM (ATM serine/threonine kinase)
- CLTC (clathrin heavy chain)
- TPR (translocated promoter region, nuclear basket protein)
- CLTCL1 (clathrin heavy chain like 1)
- SNRNP200 (small nuclear ribonucleoprotein U5 subunit 200)
- SACS (sacsin molecular chaperone)
- EIF3A (eukaryotic translation initiation factor 3 subunit A)
- DOCK6 (dedicator of cytokinesis 6)
- VPS13C (vacuolar protein sorting 13 homolog C)
- GCN1 (GCN1 activator of EIF2AK4)
- EFTUD2 (elongation factor Tu GTP binding domain containing 2)
- H2AC11 (H2A clustered histone 11)
- VARS1 (valyl-tRNA synthetase 1)
- IARS1 (isoleucyl-tRNA synthetase 1)
- KTN1 (kinectin 1)
- CSE1L (chromosome segregation 1 like)
- CAD (carbamoyl-phosphate synthetase 2, aspartate transcarbamylase, and dihydroorotase)
- LRPPRC (leucine rich pentatricopeptide repeat containing)
- DDB1 (damage specific DNA binding protein 1)
- USP7 (ubiquitin specific peptidase 7)
- SF3B1 (splicing factor 3b subunit 1)
- HSPA9 (heat shock protein family A (Hsp70) member 9)
- MYO18A (myosin XVIIIA)
- COPA (coat protein complex I subunit alpha)
- C9 (complement C9)
- CNOT1 (CCR4-NOT transcription complex subunit 1)
- SMCHD1 (structural maintenance of chromosomes flexible hinge domain containing 1)
- NUP205 (nucleoporin 205)
- PTPRC (protein tyrosine phosphatase receptor type C)
- EEF2 (eukaryotic translation elongation factor 2)
- SF3B3 (splicing factor 3b subunit 3)
- FMNL3 (formin like 3)
- USP24 (ubiquitin specific peptidase 24)
- AKAP13 (A-kinase anchoring protein 13)
- CPS1 (carbamoyl-phosphate synthase 1)
- ZNF343 (zinc finger protein 343)
- PSMD2 (proteasome 26S subunit ubiquitin receptor, non-ATPase 2)
- AP2B1 (adaptor related protein complex 2 subunit beta 1)
- NUP210 (nucleoporin 210)
- EPRS1 (glutamyl-prolyl-tRNA synthetase 1)
- HNRNPM (heterogeneous nuclear ribonucleoprotein M)
- FASN (fatty acid synthase)
- DOCK11 (dedicator of cytokinesis 11)
- DOCK10 (dedicator of cytokinesis 10)
- DIAPH1 (diaphanous related formin 1)
- DSP (desmoplakin)
- MYCBP2 (MYC binding protein 2)
- DCTN1 (dynactin subunit 1)
- UBA1 (ubiquitin like modifier activating enzyme 1)
- ACTN1 (actinin alpha 1)
- SPATA17 (spermatogenesis associated 17)
- DHX9 (DExH-box helicase 9)
- NUP93 (nucleoporin 93)
- CNTROB (centrobin, centriole duplication and spindle assembly protein)
- MYO1G (myosin IG)
- VCP (valosin containing protein)
- VCL (vinculin)
- RAD50 (RAD50 double strand break repair protein)
- UGGT1 (UDP-glucose glycoprotein glucosyltransferase 1)
- UGGT2 (UDP-glucose glycoprotein glucosyltransferase 2)
- TOP2B (DNA topoisomerase II beta)
- COPB1 (coat protein complex I subunit beta 1)
- ANXA6 (annexin A6)
- INPP5D (inositol polyphosphate-5-phosphatase D)
- PARP1 (poly(ADP-ribose) polymerase 1)
- ACLY (ATP citrate lyase)
- LMNB1 (lamin B1)
- LMNB2 (lamin B2)
- SAMHD1 (SAM and HD domain containing deoxynucleoside triphosphate triphosphohydrolase 1)
- XRCC5 (X-ray repair cross complementing 5)
